GOCC_PROTEASOME_STORAGE_GRANULE
Homo sapiens, MSigDB 2026.2.Hs, GO cellular component

proteasome storage granule

Exact source: GO:0034515

Members (19):
- PSMA2 (proteasome 20S subunit alpha 2)
- PSMB1 (proteasome 20S subunit beta 1)
- PSMA6 (proteasome 20S subunit alpha 6)
- PSMB6 (proteasome 20S subunit beta 6)
- PSMA3 (proteasome 20S subunit alpha 3)
- PSMB4 (proteasome 20S subunit beta 4)
- PSME1 (proteasome activator subunit 1)
- PSME2 (proteasome activator subunit 2)
- PSMA5 (proteasome 20S subunit alpha 5)
- PSMD2 (proteasome 26S subunit ubiquitin receptor, non-ATPase 2)
- PSMB2 (proteasome 20S subunit beta 2)
- PSME3 (proteasome activator subunit 3)
- PSMB7 (proteasome 20S subunit beta 7)
- PSMD1 (proteasome 26S subunit, non-ATPase 1)
- PSMA7 (proteasome 20S subunit alpha 7)
- PSMA4 (proteasome 20S subunit alpha 4)
- PSMA1 (proteasome 20S subunit alpha 1)
- PSMB3 (proteasome 20S subunit beta 3)
- PSMB5 (proteasome 20S subunit beta 5)
